# HP_RHEGMATOGENOUS_RETINAL_DETACHMENT

Organism: Homo sapiens
Source: MSigDB 2026.2.Hs, Human Phenotype Ontology

Rhegmatogenous retinal detachment. A type of retinal detachment associated with a full-thickness defect in the retina that allows fluid to pass from the vitreous space into the subretinal space between the sensory retina and the retinal pigment epithelium. [https://orcid.org/0000-0002-0736-9199]

Members (17):
TSPAN12, COL9A1, CABP4, OTX2, LCA5, COL2A1, SPATA7, PRPH2, LRAT, FZD4, CTNNB1, NDP, LRP5, ZNF408, ALMS1, RPE65, KCNJ13

Exact source: HP:0012230
